Organism: Homo sapiens
Source: GenCC gene-disease validity submissions

Genes (1):
- GALNS (galactosamine (N-acetyl)-6-sulfatase): definitive (autosomal recessive, ClinGen) PMID:1522213 PMID:14583446; strong (autosomal recessive, Genomics England PanelApp); strong (autosomal recessive, Labcorp Genetics (formerly Invitae)) PMID:148668 PMID:1522213; supportive (autosomal recessive, Orphanet) PMID:23844448; 2 more

Disease: mucopolysaccharidosis type 4A
Identifier: MONDO:0009659
